# lansoprazole

Organism: Homo sapiens
Source: DSigDB
Evidence: text mining of abstracts

Genes named with it (7):
- MPO (myeloperoxidase): PMID 21537099, 20610858, 20082628, 23936214, 22303063
- ATP4A (ATPase H+/K+ transporting subunit alpha): PMID 20974316, 20168056, 21142586, 21371447, 20687622, 24770928
- HLP (hyperkeratosis lenticularis perstans): PMID 23350044, 22313038, 24990333, 20575631, 24550106
- CYGB (cytoglobin): PMID 22612620, 21212520, 20496811, 23623526, 21372537, 21415279
- CD4 (CD4 molecule): PMID 22615999, 22766411, 20431984, 21761737, 21695888, 21111271
- PAGR1 (PAXIP1 associated glutamate rich protein 1): PMID 21142586, 21118280, 23112541, 20585936, 21844923
- CYP2C8 (cytochrome P450 family 2 subfamily C member 8): PMID 21521077, 22612620, 20014035, 21769476, 21079935, 20663999
